autosomal dominant vitreoretinochoroidopathy
Mus musculus, Alliance of Genome Resources disease annotations

A hereditary retinal dystrophy characterized by abnormal chorioretinal hypopigmentation and hyperpigmentation typically lying between the vortex veins and the ora serrata for 360 degrees and other ocular developmental anomalies that has material basis in heterozygous mutation in the BEST1 gene on chromosome 11q12.3.

Identifier: DOID:0111569
Synonyms: ADVIRC; Vitreoretinochoroidopathy; Vitreoretinochoroidopathy, Autosomal Dominant, With Nanophthalmos; Vitreoretinochoroidopathy dominant; vitreoretinochoroidopathy with microcornea, glaucoma, and cataract; VRCP
Parent terms: is a autosomal dominant disease; is a choroid disease; is a hereditary retinal dystrophy
Evidence codes: IEA electronic annotation

Associated genes (1):
- Best1 (bestrophin 1): implicated via orthology, IEA based on BEST1 (Hsa)
